Transcription factor: TAL2 (TAL bHLH transcription factor 2)
Species: Homo sapiens
Database: ChEA3 tissue library, colon
Content: genes co-expressed with the factor in samples of this tissue

Co-expressed genes (300):
WNT10B UBE2O CBX2 RPA1 DHX37 CBX1 LHX2 LMNB2 KPNA2 CCNF NALF2 PARP1 KPNB1 RAC3 WDCP UHRF1 CDCA4 CDCA5 SPINDOC DIRAS1 CDK2 HSP90AB1 NOC2L RNPS1 MCIDAS
STIP1 POLR3H TP73 HOXC13 FOXK2 KIF18B DHX30 LDHB KIF2C SNRNP200 KHSRP CHAF1A SSRP1 CCT7 EME1 RRP1B DNMT1 AC068134.10 NAT10 NUP188 SHCBP1 BLMH BIRC5 UTP18 USP39
EMC8 WDR5 GUCA1B NME1 NOP2 RANGAP1 CCT8 PRMT5 EXOSC9 TXNRD3 CCNE1 QSOX2 TRAP1 DUSP9 PARP2 AOC2 FOXD4 NCAPD2 GTSE1 MCM10 TPX2 POMGNT2 VN1R81P NT5C3B CTU2
BOP1 XPO5 OTX1 PPAT KHSRPP1 PLAC8L1 TRIM28 NOB1 TCOF1 PPRC1 CDT1 ALYREF POLR3G CDCA8 MCMBP SNAPC4 PPAN-P2RY11 NCAPH TSSK5P POP1 ACTR5 WDR3 MCM3 ZNF48 SNRPB
SRP68 ANKRD13B SRRM3 PPM1G MAGEA2 RPA2 MCM2 GTPBP3 NKX6-1 CTD-2318O12.1 DNMT3B MCM4 NPM3 NTF4 PLK1 ANKRD40 MAGEA3 TERT SF3B2 GTPBP4 NXPH4 RPL18AP7 FBXO41 DEPDC1B UTP4
MRM3 RAD54L HS6ST2 RUVBL2 ELAVL1 RRP9 SRRD PFKM ARHGAP11A FAM241B PDCD11 ESPL1 CAD SLBP NUCLEOLIN MRGBP POLR1E PWP2 TMEM201 UBFD1 ARID3C RP11-381E24.1 TCF3 RAD23B CAB39P1
SUPT16H DNAAF3 CDR2L KIFC1 PA2G4 EXO1 PAX9 CCT3 HOXC9 EPOP ATP6V1E2 AHCY TYMS NAB2 RUMY4 DDX21 ABHD10 TACC3 PBK NSUN5 B4GALT5 DBNDD1 FTSJ3 GEMIN5 ACTG1
BCORL1 CCDC137 ERCC3 ELFN2 GINS2 LYAR LMX1B XAB2 MRPS23 DLX4 GEMIN4 MMS19 USH1G CHD5 NCAPG RECQL4 ORC1 PRPF4 CHD4 CDC7 XRCC6 PRPF8 ADGRL1 GSTM3P1 ATAD3A
THOP1 PAK6 TOP1MT MTHFD1L RFC4 DDX46 LRFN1 GTF2H4 KHDRBS1 RP11-281P11.1 RUMY3 EFTUD2 KDM1A ILF2 ASIC1 MAD2L2 RP11-168A11.4 ABCF2 ILF3 INCENP HCN4 TWNK RASGEF1A WRAP73 RP11-460N20.7
MCM6 MCM5 PRMT1 NONO NUP93 GCSH FAM131C CDC6 NKX2-8 TEDC2 FANCE ZMYND19 SLC10A4 DHX9 CCT2 METAP2 PCGF6 ACD HNRNPA1 ASPNAT BUB1 CCNB1 SAE1 AC004383.3 NOP14
PAICS CCT4 E2F3 IPO5 SLC35F3 POLR2C ENTR1 CDK4 DHX34 CDK1 SLX9 PHF13 BUB1B LYG1 SLC19A1 MEIOSIN CLSPN GABRQ FOXD4L1 SHISA8 MRTO4 SERBP1 RRM1 PNO1 POLR1B
PLAC1 DIAPH1 PRR22 KRT32 KREMEN2 MAD2L1 RIOK1 TAF5 BYSL SMYD5 ARHGAP39 METTL16 AC114776.1 MAGEB2 PABIR2 LRRC59 FBXL16 TIMELESS LHB CSNK2A2 EIF3A FAM24A ATXN7L2 HEATR6 LRRC42
